Organism: Homo sapiens
Source: ChEA3 tissue library, hematopoietic
Content: genes co-expressed with the factor in samples of this tissue

Co-expressed genes (300):
IGHVIII-67-2, CT476828.1, CT476828.10, CT476828.12, CT476828.13, CT476828.14, CT476828.16, CT476828.17, CT476828.18, CT476828.19, CT476828.2, CT476828.23, CT476828.24, CT476828.25, CT476828.3, CT476828.4, CT476828.6, CT476828.9, AC006133.7, PRAMEF10, VN1R92P, RP11-93K22.7, RP11-272G22.1, USP9YP27, SPANXN3,
CYCSP8, TUBB8P5, OR10J7P, CPXCR1, PGAM1P9, OR2M7, CST11, RP11-56P9.8, SLC20A1P1, FSHB, RAB28P3, ASCL3, DPP3P1, RP11-7G12.2, DUX4L8, MTND4P31, EEF1A1P40, PNLIP, SOX3, CA15P2, VN1R34P, SSU72L4, RP11-118M12.1, AQP12A, LMAN1L,
MTHFR, RP11-795A2.3, RP13-26D14.2, RP11-305A4.5, OR4D10, ADAM3B, OR11K2P, TAS2R2, FAM166AP9, MBD3L4, TRBV25OR9-2, SLC9B1P3, RP11-852E15.1, SLC22A7, C11orf16, DUX4L20, DUX4L22, DUX4L23, DUX4L24, OR1F2P, DUX4L25, CH507-9B2.9, RP11-81M19.3, RP11-275N1.3, CH507-236L23.5,
CLUHP5, HNRNPCP9, H2AB3, C2CD4D, RP11-64D22.5, MTCYBP31, YBX1P5, GMPSP1, ORAI2, MBD3L3, PPATP2, PLK5, HNRNPDLP4, RP11-809H16.3, TRIM51DP, OR4U1P, AQP12B, OR10H3, RP11-707M1.7, CICP11, AC007742.3, ELOCP26, HM190170.1, MTND5P18, RP11-404F10.6,
CLEC9A, RP11-572M11.2, TRIM64DP, PCBP3, SPTLC1P3, SCML2P1, RP11-62H7.3, RPS2P25, ZDBF2, NF1P12, ALG5, RP11-294C11.3, RP11-506H20.2, OR7E129P, CTD-2355J17.2, RP11-520H14.1, SDR9C7, ANHX, HOXD3, TMEM139, HDHD3, RP11-748L13.7, EBLN1, TMEM202, HMGCS2,
ELOCP22, PRSS38, IFNA13, HSPA8P18, RPL36AP35, LETM1P2, RP11-723O4.3, SOAT2, RNF7, LRRTM1, PABPC1P12, KARS1P1, CDY5P, CDY9P, RP4-801G22.3, RPL5P4, OR7E23P, UCN2, RP11-557J10.3, PAX2, RP11-395C3.1, ZNF840P, NCBP3, CSMD1, AC125238.2,
AC130360.8, RP4-609E1.2, SMLR1, GS1-388B5.5, TRIP11, OR4K14, RP11-622C24.1, PDXDC1, NHLH2, RP11-438P9.2, FAM166AP5, HOMER2P2, AP000593.5, BRWD1P1, ACTR5, SLC22A24, CSNK1G1, CTBP2P1, AP000357.4, DAO, AC069513.1, RP11-115D7.3, HAL, KPNA7, PSMD8P1,
SNX18P10, RP11-416N13.1, UGT2B24P, OCSTAMP, RPSAP55, DRD2, NDUFB3, CBX1P3, BCAR1, SAGE4P, RP11-35D5.4, RP11-269M20.1, CTC-459F4.7, BCL2L2-PABPN1, KB-1247B1.1, MROH4P, SCRT2, FAM27D1, RP5-1097F14.1, USP17L20, ZNF92, RP5-1115A15.2, NEK2P4, G6PC2, POU4F3,
RP5-1024G6.9, PRMT6, NUTM1, LAX1, CAPN13, MTCO3P20, MGAT4D, NOP14, ZNF736P1Y, NPIPB7, SRP54-AS1, GFI1, CCDC7, USF3, CFAP47, RP11-702L6.1, CBX1, KRT8P4, OR2T12, SETP14, TRA2A, GUCY1A1, TIAM1, CDC37, GOLGA6A,
ATP8A2P3, TXNDC2, CYB5R1, OR5BJ1P, SLTM, RRM2P2, FAM135B, CDH13, RP11-511I11.2, HHAT, TBX1, AP2A2, XKR7, GMNC, PCDHGA4, USP26, PCDHGA3, OTUD1, RP11-174O3.3, TMEFF1, TUBG1P, SEMA5B, SPDYE4, RSPO3, SDAD1P2,
GLRA3, RAD23BP3, AMMECR1L, CTD-2026G22.1, RP11-58A17.3, PRAMEF14, AC008264.4, ZGRF1, RP11-72H11.1, CORO2A, CSPG4P13, HASPIN, KLHL24, PRDM10, EFCAB9, PCDHGA2, RP13-104F24.1, PRSS51, TM7SF2, SPDYE7P, PPP1R2, OLA1P3, AL355480.3, C1orf185, EPHB3,
SLC1A7, CDH17, RP11-451H23.1, LGSN, RTN3P1, RP11-814E24.3, SLC25A5, RP11-211N8.6, ARID4A, DLX4, AC073310.4, USP17L7, CTD-3006G17.2, OR56A5, PPP1R26P4, RP11-244F12.1, VN2R3P, CNBD1, RPL29P30, RP3-403A15.1, C16orf96, RP11-457M11.6, TRIM49, CYLC1, INSM2

Transcription factor: DBX2 (developing brain homeobox 2)
